microRNA set: Mandibular gland
Species: Rattus norvegicus
Database: miEAA, Published expressed tissue mature

microRNAs (271):
rno-let-7a-1-3p, rno-let-7a-5p, rno-let-7b, rno-let-7b-3p, rno-let-7c-5p, rno-let-7d, rno-let-7d-3p, rno-let-7e, rno-let-7f-5p, rno-let-7i, rno-miR-1-3p, rno-miR-1-5p, rno-miR-100-5p, rno-miR-101a-3p, rno-miR-101b-3p, rno-miR-103-3p, rno-miR-106b-5p, rno-miR-107-3p, rno-miR-10a-5p, rno-miR-10b-5p, rno-miR-1188-3p, rno-miR-1224, rno-miR-1249, rno-miR-125a-3p, rno-miR-125a-5p,
rno-miR-125b-5p, rno-miR-126a-3p, rno-miR-126a-5p, rno-miR-127-3p, rno-miR-127-5p, rno-miR-128-3p, rno-miR-129-1-3p, rno-miR-129-2-3p, rno-miR-130a-3p, rno-miR-133b-3p, rno-miR-135a-5p, rno-miR-135b-5p, rno-miR-136-3p, rno-miR-136-5p, rno-miR-139-3p, rno-miR-140-3p, rno-miR-140-5p, rno-miR-141-3p, rno-miR-142-3p, rno-miR-142-5p, rno-miR-143-3p, rno-miR-144-5p, rno-miR-145-5p, rno-miR-146a-5p, rno-miR-146b-5p,
rno-miR-148b-3p, rno-miR-150-3p, rno-miR-150-5p, rno-miR-151-5p, rno-miR-152-3p, rno-miR-154-3p, rno-miR-154-5p, rno-miR-15b-3p, rno-miR-15b-5p, rno-miR-16-5p, rno-miR-17-5p, rno-miR-181a-1-3p, rno-miR-181a-5p, rno-miR-181b-5p, rno-miR-181c-5p, rno-miR-181d-5p, rno-miR-182, rno-miR-183-5p, rno-miR-185-5p, rno-miR-186-5p, rno-miR-18a-5p, rno-miR-190a-3p, rno-miR-190a-5p, rno-miR-191a-3p, rno-miR-192-5p,
rno-miR-193a-3p, rno-miR-193a-5p, rno-miR-194-5p, rno-miR-1949, rno-miR-195-5p, rno-miR-196a-5p, rno-miR-196b-5p, rno-miR-196c-5p, rno-miR-199a-3p, rno-miR-199a-5p, rno-miR-19a-3p, rno-miR-19b-3p, rno-miR-200a-3p, rno-miR-200a-5p, rno-miR-200b-3p, rno-miR-200b-5p, rno-miR-200c-3p, rno-miR-202-3p, rno-miR-203a-3p, rno-miR-204-5p, rno-miR-205, rno-miR-20a-3p, rno-miR-20a-5p, rno-miR-20b-5p, rno-miR-21-5p,
rno-miR-210-3p, rno-miR-211-5p, rno-miR-212-3p, rno-miR-214-3p, rno-miR-218a-5p, rno-miR-219a-5p, rno-miR-22-3p, rno-miR-22-5p, rno-miR-221-3p, rno-miR-221-5p, rno-miR-222-3p, rno-miR-223-3p, rno-miR-224-5p, rno-miR-23a-3p, rno-miR-23b-3p, rno-miR-24-2-5p, rno-miR-24-3p, rno-miR-25-3p, rno-miR-26a-5p, rno-miR-26b-3p, rno-miR-26b-5p, rno-miR-27a-3p, rno-miR-27b-3p, rno-miR-28-5p, rno-miR-290,
rno-miR-296-5p, rno-miR-298-5p, rno-miR-2985, rno-miR-299a-5p, rno-miR-299b-3p, rno-miR-29a-3p, rno-miR-29a-5p, rno-miR-29b-3p, rno-miR-29c-3p, rno-miR-29c-5p, rno-miR-300-3p, rno-miR-300-5p, rno-miR-301a-3p, rno-miR-3085, rno-miR-30a-3p, rno-miR-30a-5p, rno-miR-30b-3p, rno-miR-30b-5p, rno-miR-30c-1-3p, rno-miR-30c-2-3p, rno-miR-30c-5p, rno-miR-30d-3p, rno-miR-30d-5p, rno-miR-30e-3p, rno-miR-30e-5p,
rno-miR-31a-3p, rno-miR-31a-5p, rno-miR-32-5p, rno-miR-320-3p, rno-miR-322-5p, rno-miR-324-3p, rno-miR-324-5p, rno-miR-326-3p, rno-miR-327, rno-miR-328a-3p, rno-miR-329-3p, rno-miR-33-3p, rno-miR-33-5p, rno-miR-331-3p, rno-miR-331-5p, rno-miR-337-3p, rno-miR-337-5p, rno-miR-338-3p, rno-miR-340-3p, rno-miR-340-5p, rno-miR-341, rno-miR-342-3p, rno-miR-342-5p, rno-miR-345-3p, rno-miR-345-5p,
rno-miR-347, rno-miR-34a-5p, rno-miR-34b-5p, rno-miR-34c-5p, rno-miR-352, rno-miR-3544, rno-miR-3547, rno-miR-3549, rno-miR-3558-3p, rno-miR-3559-5p, rno-miR-3562, rno-miR-3573-3p, rno-miR-3580-3p, rno-miR-3584-5p, rno-miR-3588, rno-miR-3593-3p, rno-miR-361-5p, rno-miR-362-3p, rno-miR-362-5p, rno-miR-365-3p, rno-miR-369-3p, rno-miR-369-5p, rno-miR-370-3p, rno-miR-375-3p, rno-miR-376a-3p,
rno-miR-376a-5p, rno-miR-376b-3p, rno-miR-376b-5p, rno-miR-376c-3p, rno-miR-377-3p, rno-miR-378a-3p, rno-miR-378a-5p, rno-miR-379-5p, rno-miR-380-3p, rno-miR-381-3p, rno-miR-382-3p, rno-miR-382-5p, rno-miR-409a-3p, rno-miR-409a-5p, rno-miR-410-3p, rno-miR-411-3p, rno-miR-411-5p, rno-miR-423-5p, rno-miR-425-5p, rno-miR-429, rno-miR-431, rno-miR-433-3p, rno-miR-434-3p, rno-miR-434-5p, rno-miR-450a-5p,
rno-miR-451-5p, rno-miR-455-3p, rno-miR-466b-2-3p, rno-miR-466b-3p, rno-miR-466b-5p, rno-miR-483-3p, rno-miR-483-5p, rno-miR-484, rno-miR-485-5p, rno-miR-487b-3p, rno-miR-494-3p, rno-miR-495, rno-miR-496-3p, rno-miR-497-5p, rno-miR-499-5p, rno-miR-500-3p, rno-miR-505-3p, rno-miR-511-3p, rno-miR-532-3p, rno-miR-532-5p, rno-miR-539-5p, rno-miR-541-5p, rno-miR-542-3p, rno-miR-543-3p, rno-miR-582-3p,
rno-miR-582-5p, rno-miR-598-3p, rno-miR-652-3p, rno-miR-652-5p, rno-miR-664-3p, rno-miR-667-3p, rno-miR-672-5p, rno-miR-674-3p, rno-miR-702-3p, rno-miR-7a-1-3p, rno-miR-7a-5p, rno-miR-7b, rno-miR-872-5p, rno-miR-92a-3p, rno-miR-92b-3p, rno-miR-93-5p, rno-miR-96-5p, rno-miR-98-5p, rno-miR-99a-3p, rno-miR-99a-5p, rno-miR-99b-5p
